Organism: Homo sapiens
Source: Harmonizome dataset GO Biological Process Annotations 2023
Set type: biological process
Association: gene-biological process associations from curated gene annotations
Measurement: association by literature curation

Genes (31):
- ANXA1 (annexin A1)
- ASCC1 (activating signal cointegrator 1 complex subunit 1)
- ASCC2 (activating signal cointegrator 1 complex subunit 2)
- ASCC3 (activating signal cointegrator 1 complex subunit 3)
- BLM (BLM RecQ like helicase)
- DDX1 (DEAD-box helicase 1)
- DDX11 (DEAD/H-box helicase 11)
- DDX11L8 (DEAD/H-box helicase 11 like 8 (pseudogene))
- DDX12P (DEAD/H-box helicase 12, pseudogene)
- DHX36 (DEAH-box helicase 36)
- DHX9 (DExH-box helicase 9)
- DNA2 (DNA replication helicase/nuclease 2)
- DTD1 (D-aminoacyl-tRNA deacylase 1)
- HMGB1 (high mobility group box 1)
- HMGB2 (high mobility group box 2)
- HMGB3 (high mobility group box 3)
- HNRNPA2B1 (heterogeneous nuclear ribonucleoprotein A2/B1)
- IGHMBP2 (immunoglobulin mu DNA binding protein 2)
- MCM8 (minichromosome maintenance 8 homologous recombination repair factor)
- MCM9 (minichromosome maintenance 9 homologous recombination repair factor)
- MRE11 (MRE11 double strand break repair nuclease)
- MTERF1 (mitochondrial transcription termination factor 1)
- NBN (nibrin)
- POT1 (protection of telomeres 1)
- RAD50 (RAD50 double strand break repair protein)
- RECQL4 (RecQ like helicase 4)
- RTEL1 (regulator of telomere elongation helicase 1)
- SUPV3L1 (Suv3 like RNA helicase)
- UPF1 (UPF1 RNA helicase and ATPase)
- WRN (WRN RecQ like helicase)
- ZRANB3 (zinc finger RANBP2-type containing 3)

Set: DNA geometric change
The process in which a transformation is induced in the geometry of a DNA double helix, resulting in a change in twist, writhe, or both, but with no change in linking number. Includes the unwinding of double-stranded DNA by helicases. (Gene Ontology, GO_0032392)
Link: http://amigo.geneontology.org/amigo/term/GO_0032392
